# DNA-dependent protein kinase-DNA ligase 4 complex

Organism: Xenopus laevis
Source: Gene Ontology annotations
Aspect: cellular component
Evidence codes: IEA electronic annotation

A large protein complex which is involved in the repair of DNA double-strand breaks and, in mammals, V(D)J recombination events. It consists of the DNA-dependent protein kinase catalytic subunit (DNA-PKcs), the DNA end-binding heterodimer Ku, the nuclear phosphoprotein XRCC4 or a homolog thereof, and DNA ligase IV.

Genes annotated directly (1):
- xrcc4.L (X-ray repair complementing defective repair in Chinese hamster cells 4 L homeolog): part of, IEA

Identifier: GO:0005958
Parent terms: is a nonhomologous end joining complex; is a nuclear protein-containing complex
